microRNA set: regulation of T cell activation (GO:0050863)
Species: Mus musculus
Database: miEAA, GO Annotations indirect mature

microRNAs (12):
mmu-miR-199a-5p mmu-miR-669b-5p mmu-miR-136-5p mmu-miR-129-5p mmu-miR-3081-3p mmu-miR-5101 mmu-miR-7b-5p mmu-miR-466d-5p mmu-miR-2139 mmu-miR-466i-5p mmu-miR-466l-5p mmu-miR-466k
